microRNA set: ARFRP1
Species: Homo sapiens
Database: miEAA, NPInter mature

microRNAs (53):
hsa-miR-548c-3p hsa-miR-431-5p hsa-miR-3064-3p hsa-miR-5688 hsa-miR-376b-3p hsa-miR-339-5p hsa-miR-532-3p hsa-miR-668-3p hsa-miR-548h-5p hsa-miR-491-3p hsa-miR-6835-3p hsa-miR-570-3p hsa-miR-877-3p hsa-miR-424-5p hsa-miR-708-3p hsa-miR-548b-3p hsa-miR-548i hsa-miR-370-3p hsa-miR-296-3p hsa-miR-665 hsa-miR-6504-3p hsa-miR-559 hsa-miR-15b-5p hsa-miR-548d-3p hsa-miR-493-5p
hsa-miR-503-3p hsa-miR-376c-3p hsa-miR-760 hsa-miR-1197 hsa-miR-615-3p hsa-miR-326 hsa-miR-495-3p hsa-miR-195-3p hsa-miR-376a-3p hsa-miR-338-3p hsa-miR-516a-3p hsa-miR-497-3p hsa-miR-670-5p hsa-miR-138-2-3p hsa-miR-3121-3p hsa-miR-548a-5p hsa-miR-16-1-3p hsa-miR-186-3p hsa-miR-328-3p hsa-miR-149-3p hsa-miR-142-3p hsa-miR-548j-5p hsa-miR-548w hsa-miR-28-3p hsa-miR-103a-2-5p
hsa-miR-129-5p hsa-miR-3139 hsa-miR-330-3p
